Set: 11973655-Table2a
Species: Homo sapiens
Database: Harmonizome dataset GeneSigDB Published Gene Signatures
Study: PMID:11973655
Link: http://genesigdb.org/genesigdb/signaturedetail.jsp?signatureId=11973655-Table2a
Set type: PubMedID
Association: gene-PubMedID associations by PubMedID of publication reporting gene signature
Measurement: association by data aggregation

Genes (13):
- FN1 (fibronectin 1)
- GDF15 (growth differentiation factor 15)
- HMGA1 (high mobility group AT-hook 1)
- LCN2 (lipocalin 2)
- MMP14 (matrix metallopeptidase 14)
- RAD23A (RAD23 nucleotide excision repair protein A)
- RHOA (ras homolog family member A)
- RPS6KA3 (ribosomal protein S6 kinase A3)
- SLC25A5 (solute carrier family 25 member 5)
- SPARC (secreted protein acidic and cysteine rich)
- TRAM1 (translocation associated membrane protein 1)
- TUBA1B (tubulin alpha 1b)
- UBE2A (ubiquitin conjugating enzyme E2 A)
